Set: Cryptogenic Chronic Hepatitis
Species: Homo sapiens
Database: Harmonizome dataset DisGeNET Gene-Disease Associations
Link: https://www.disgenet.org/browser/0/1/0/C0524611
Set type: disease
Association: gene-disease associations curated from genetic association studies
Measurement: genetic association by data aggregation from genome-wide association and other genetic association studies

Genes (22):
- ACTA2 (actin alpha 2, smooth muscle)
- ATOX1 (antioxidant 1 copper chaperone)
- ATP7A (ATPase copper transporting alpha)
- CASP3 (caspase 3)
- CAT (catalase)
- CCS (copper chaperone for superoxide dismutase)
- COMMD1 (copper metabolism domain containing 1)
- COX17 (cytochrome c oxidase copper chaperone COX17)
- CP (ceruloplasmin)
- GNMT (glycine N-methyltransferase)
- GPX1 (glutathione peroxidase 1)
- HGF (hepatocyte growth factor)
- IFNA2 (interferon alpha 2)
- KRT19 (keratin 19)
- KRT7 (keratin 7)
- MET (MET proto-oncogene, receptor tyrosine kinase)
- MKI67 (marker of proliferation Ki-67)
- MT1A (metallothionein 1A)
- SMAD2 (SMAD family member 2)
- SOD1 (superoxide dismutase 1)
- STAT3 (signal transducer and activator of transcription 3)
- TGFB1 (transforming growth factor beta 1)
